Organism: Rattus norvegicus
Source: Rat Genome Database disease ontology annotations
Evidence codes: ISO sequence orthology; ISS sequence or structural similarity

Genes annotated directly (1):
- Sost (sclerostin): ISO from OMIM; ISO from ClinVar PMID:11179006; ISS from MouseDO

Disease: sclerosteosis 1
A sclerosteosis that has material basis in homozygous mutation in the SOST gene on chromosome 17q21.
Identifier: DOID:0060756
Synonyms: SOST1
Parent terms: is a sclerosteosis; is a SOST-related sclerosing bone dysplasia
